GO term: clathrin-dependent synaptic vesicle endocytosis
Species: Sus scrofa
Database: Gene Ontology annotations
Description: Clathrin-dependent endocytosis of presynaptic membrane regions comprising synaptic vesicles' membrane constituents. This is a relatively slow process occurring in the range of tens of seconds.
Identifier: GO:0150007
Parent terms: is a intracellular transport; is a synaptic vesicle endocytosis; is a clathrin-dependent endocytosis; is a vesicle-mediated transport in synapse; part of synaptic vesicle recycling via endosome
Aspect: biological process
Evidence codes: IBA biological aspect of ancestor

Genes annotated directly (1):
- ITSN1 (intersectin 1): involved in, IBA
